leishmania
Homo sapiens, Harmonizome dataset GeneRIF Biological Term Annotations

Set type: biological term
Association: gene-biological term associations from literature-supported statements describing functions of genes
Measurement: association by literature curation

Genes (42):
- C3AR1 (complement C3a receptor 1)
- CCL3 (C-C motif chemokine ligand 3)
- CCL4 (C-C motif chemokine ligand 4)
- CCL5 (C-C motif chemokine ligand 5)
- CCR1 (C-C motif chemokine receptor 1)
- CCR7 (C-C motif chemokine receptor 7)
- CD209 (CD209 molecule)
- CD40LG (CD40 ligand)
- CD80 (CD80 molecule)
- CD86 (CD86 molecule)
- CRP (C-reactive protein)
- CXCL10 (C-X-C motif chemokine ligand 10)
- CXCL8 (C-X-C motif chemokine ligand 8)
- EIF2AK2 (eukaryotic translation initiation factor 2 alpha kinase 2)
- EIF5A (eukaryotic translation initiation factor 5A)
- FOXP3 (forkhead box P3)
- FPR2 (formyl peptide receptor 2)
- GSK3B (glycogen synthase kinase 3 beta)
- GZMB (granzyme B)
- HMOX1 (heme oxygenase 1)
- IDO1 (indoleamine 2,3-dioxygenase 1)
- IFNB1 (interferon beta 1)
- IFNG (interferon gamma)
- IL10 (interleukin 10)
- IL12A (interleukin 12A)
- IL12B (interleukin 12B)
- IL2RA (interleukin 2 receptor subunit alpha)
- IL32 (interleukin 32)
- IL9 (interleukin 9)
- IRAK1 (interleukin 1 receptor associated kinase 1)
- LGALS9C (galectin 9C)
- MMP9 (matrix metallopeptidase 9)
- PLG (plasminogen)
- PTPN6 (protein tyrosine phosphatase non-receptor type 6)
- SOCS3 (suppressor of cytokine signaling 3)
- SOD1 (superoxide dismutase 1)
- TGFB1 (transforming growth factor beta 1)
- TLR2 (toll like receptor 2)
- TNF (tumor necrosis factor)
- TNFRSF8 (TNF receptor superfamily member 8)
- TOP1 (DNA topoisomerase I)
- UCN2 (urocortin 2)
